# release of sequestered calcium ion into cytosol by sarcoplasmic reticulum

Organism: Homo sapiens
Source: miEAA, miRPathDB GO Biological process mature

microRNAs (3):
- hsa-miR-1-3p
- hsa-miR-1246
- hsa-miR-196b-5p
